GO term: intestinal epithelial cell development
Species: Macaca mulatta
Database: Gene Ontology annotations
Description: The process whose specific outcome is the progression of a columnar/cuboidal epithelial cell of the intestine over time, from its formation to the mature structure.
Identifier: GO:0060576
Parent terms: is a columnar/cuboidal epithelial cell development; part of intestinal epithelial cell differentiation
Aspect: biological process
Evidence codes: IEA electronic annotation

Genes annotated directly (3):
- IL6ST (interleukin 6 cytokine family signal transducer): involved in, IEA
- SRC (SRC proto-oncogene, non-receptor tyrosine kinase): involved in, IEA
- YAP1 (Yes1 associated transcriptional regulator): involved in, IEA
